Adrenoleukodystrophy, X-Linked
Homo sapiens, PathWhiz, Enrichment Map gene sets

Identifier: PW000492

Genes (10):
ABCD1, ABCD2, ACSL1, CPT2, CRAT, CROT, PEX11G, PEX13, PEX14, SLC25A20
